Disease: spastic ataxia 1
Species: Mus musculus
Database: Alliance of Genome Resources disease annotations
Description: A spastic ataxia characterized by early-onset cerebellar ataxia, spasticity, pyramidal syndrome and peripheral neuropathy, has material basis in autosomal dominant inheritance of heterozygous mutation in the VAMP1 gene on chromosome 12p13.
Identifier: DOID:0050772
Synonyms: spastic ataxia 1, autosomal dominant; SPAX1
Parent terms: is a autosomal dominant disease; is a spastic ataxia; is a hereditary spastic paraplegia
Evidence codes: IEA electronic annotation

Associated genes (1):
- Vamp1 (vesicle-associated membrane protein 1): implicated via orthology, IEA based on VAMP1 (Hsa)
